GO term: 3'-flap-structured DNA binding
Species: Schizosaccharomyces pombe
Database: Gene Ontology annotations
Description: Binding to a 3'-flap structure in DNA. A DNA flap structure is one in which a single-stranded 3'-end of DNA or RNA protrudes from a double-stranded DNA molecule.
Identifier: GO:0070337
Parent terms: is a flap-structured DNA binding
Aspect: molecular function
Evidence codes: IDA direct assay

Genes annotated directly (1):
- mrc1 (claspin): enables, IDA PMID:15471884
